microRNA set: NONHSAG021262
Species: Homo sapiens
Database: miEAA, NPInter precursor

microRNAs (2):
hsa-mir-181c, hsa-mir-181d
